Organism: Candida dubliniensis CD36
Source: Gene Ontology annotations
Aspect: biological process
Evidence codes: IEA electronic annotation

Genes annotated directly (1):
- CD36_85390 (uncharacterized protein): acts upstream of or within, IEA

GO term: magnesium ion homeostasis
Any process involved in the maintenance of an internal steady state of magnesium ions within an organism or cell.
Identifier: GO:0010960
Parent terms: is a monoatomic cation homeostasis; is a inorganic ion homeostasis
